# Cellular response to hypoxia

Organism: Homo sapiens
Source: Harmonizome dataset Reactome Pathways 2024
Set type: pathway
Association: protein-pathway associations from curated pathways
Measurement: association by literature curation

Any process that results in a change in state or activity of a cell (in terms of movement, secretion, enzyme production, gene expression, etc.) as a result of a stimulus indicating lowered oxygen tension. Hypoxia, defined as a decline in O2 levels below normoxic levels of 20.8 - 20.95%, results in metabolic adaptation at both the cellular and organismal level. (Gene Ontology, GO_0071456)

Genes (61):
- VHL (von Hippel-Lindau tumor suppressor)
- PSMC2 (proteasome 26S subunit, ATPase 2)
- EGLN2 (egl-9 family hypoxia inducible factor 2)
- PSMD6 (proteasome 26S subunit, non-ATPase 6)
- HIF3A (hypoxia inducible factor 3 subunit alpha)
- PSMD3 (proteasome 26S subunit, non-ATPase 3)
- UBB (ubiquitin B)
- WTIP (WT1 interacting protein)
- UBE2D2 (ubiquitin conjugating enzyme E2 D2)
- PSMD7 (proteasome 26S subunit, non-ATPase 7)
- CREBBP (CREB binding lysine acetyltransferase)
- EGLN3 (egl-9 family hypoxia inducible factor 3)
- CUL2 (cullin 2)
- ELOC (elongin C)
- SEM1 (SEM1 26S proteasome subunit)
- EPO (erythropoietin)
- PSMB2 (proteasome 20S subunit beta 2)
- UBE2D1 (ubiquitin conjugating enzyme E2 D1)
- PSMA2 (proteasome 20S subunit alpha 2)
- PSMD11 (proteasome 26S subunit, non-ATPase 11)
- PSMD12 (proteasome 26S subunit, non-ATPase 12)
- PSMA1 (proteasome 20S subunit alpha 1)
- LIMD1 (LIM domain containing 1)
- RBX1 (ring-box 1)
- PSMC1 (proteasome 26S subunit, ATPase 1)
- CA9 (carbonic anhydrase 9)
- UBA52 (ubiquitin A-52 residue ribosomal protein fusion product 1)
- PSMB7 (proteasome 20S subunit beta 7)
- PSMA7 (proteasome 20S subunit alpha 7)
- PSMC5 (proteasome 26S subunit, ATPase 5)
- ADRM1 (ADRM1 26S proteasome ubiquitin receptor)
- PSMD1 (proteasome 26S subunit, non-ATPase 1)
- PSMB1 (proteasome 20S subunit beta 1)
- PSMD2 (proteasome 26S subunit ubiquitin receptor, non-ATPase 2)
- PSMA5 (proteasome 20S subunit alpha 5)
- ARNT (aryl hydrocarbon receptor nuclear translocator)
- PSMB4 (proteasome 20S subunit beta 4)
- PSMD13 (proteasome 26S subunit, non-ATPase 13)
- PSMB6 (proteasome 20S subunit beta 6)
- PSMB3 (proteasome 20S subunit beta 3)
- RPS27A (ribosomal protein S27a)
- HIF1AN (hypoxia inducible factor 1 subunit alpha inhibitor)
- PSMD14 (proteasome 26S subunit, non-ATPase 14)
- UBC (ubiquitin C)
- PSMA6 (proteasome 20S subunit alpha 6)
- EGLN1 (egl-9 family hypoxia inducible factor 1)
- CITED2 (Cbp/p300 interacting transactivator with ED-rich tail 2)
- ELOB (elongin B)
- PSMA3 (proteasome 20S subunit alpha 3)
- EP300 (EP300 lysine acetyltransferase)
- PSMA4 (proteasome 20S subunit alpha 4)
- AJUBA (ajuba LIM protein)
- HIGD1A (HIG1 hypoxia inducible domain family member 1A)
- PSMB5 (proteasome 20S subunit beta 5)
- PSMC6 (proteasome 26S subunit, ATPase 6)
- PSMC3 (proteasome 26S subunit, ATPase 3)
- HIF1A (hypoxia inducible factor 1 subunit alpha)
- VEGFA (vascular endothelial growth factor A)
- PSMD8 (proteasome 26S subunit, non-ATPase 8)
- UBE2D3 (ubiquitin conjugating enzyme E2 D3)
- PSMC4 (proteasome 26S subunit, ATPase 4)

Link: https://reactome.org/PathwayBrowser/#/R-HSA-1234174
